# mediator

Organism: Homo sapiens
Source: Harmonizome dataset GeneRIF Biological Term Annotations
Set type: biological term
Association: gene-biological term associations from literature-supported statements describing functions of genes
Measurement: association by literature curation

Genes (821):
TWIST1, NSG1, VHL, UBD, PPIA, APBB1, PAK1, TP73, FCER2, ERBB3, SERPINA4, TSLP, GSK3B, MIA, SDC4, DRAM1, CORO1A, MIEF2, RIPK2, SPHK1, DGKQ, MTHFR, SELE, TNFRSF14, CASR,
WT1, CCL5, PREX1, PAEP, NR1H4, BAX, ESAM, SKIL, TP53BP1, BAG1, DRD4, LPAR2, PF4, ATF2, BRCA2, IGF2BP3, CCNE1, ERBB2, RICTOR, CXCL16, HNF4A, CD40LG, MUTYH, CCN2, EWSR1,
GRK2, MIEF1, VDR, RAB11FIP5, SUPT3H, TNFAIP3, IBSP, CD28, TAGLN, XPO1, PRKD2, IL6, SGK1, ATP6V1A, PLD1, KLK3, PLA2G2A, NECTIN1, PECAM1, SREBF1, NRP2, BIRC5, GIT1, JUN, HNRNPK,
TSC22D3, PTHLH, RIGI, RGN, SLC5A8, IRAK3, ABCC3, MIR103B2, C5, DDIT3, IL10, CRH, BRCA1, S100A9, RACK1, TNFRSF11B, ITGB3, KRAS, NOX1, ATF4, CDH1, CAV1, MYO1C, TNS2, FPR2,
CBX1, YBX1, MED12, KMT5A, SRCAP, MLKL, MED26, EGF, MED17, CCS, SERPINE1, CAPN1, GDPD2, SFRP1, FLT1, ELANE, STUB1, HOXA9, MMP1, DDIT4, DCDC2, CRHBP, LOX, NEK1, TRPC6,
TNFSF14, DKK1, CNR2, CAT, PTPN1, CXCR4, MIR200A, PTPN11, ANXA2, MED15, ROR2, CXCL8, GLE1, SMAD3, INSR, CCL7, UGT1A, ADAMDEC1, PDLIM7, MTDH, ETS1, CRMP1, DPYSL3, SHC1, SQSTM1,
SMPD1, FES, PIM1, GREB1, RARRES2, HDAC1, LAT2, GPC3, AXL, ARRB1, PDGFD, S100A11, MAP2K6, ITGA5, FOXL2, KIT, ANGPT1, PRL, GPNMB, PTPN13, ICAM1, MIR103A1, IL12A, ORAI1, IRS2,
MUC1, RPS6, CEBPD, MIR103B1, PTPN6, PTP4A3, TXNDC5, POSTN, CRKL, CCL14, PRLR, SNAI2, HINFP, CRTC1, EEF1E1, WNT5A, FCMR, MIR21, FRS2, ADAM9, RUNX2, BCL11A, P2RY2, ABL2, KLF6,
UBE2C, CEBPA, RUNX3, FGFR1, TLR1, THRAP3, IDO2, ANGPTL1, STX2, EP300, STC1, ARRB2, IVNS1ABP, EDN1, THPO, DOCK5, MYC, PLK1, HGF, CRYAB, IL1A, RUNX1, IGFBP1, PTAFR, RELA,
DEFB103A, TREM1, BRD2, AEN, HUWE1, PLK2, SELP, RGS2, NSD2, PLAGL2, EYA3, CNOT9, CBL, MED19, IL32, LRRK2, IFIH1, LTA, MMP10, FCGR1A, CCR7, BCL2L11, MBD4, SRD5A2, C1QBP,
DUSP10, PPARA, F2R, MAP4K4, SAA@, FOSL1, HAMP, GDF15, TNF, PLA2G6, APP, EIF2AK2, GNA13, HDAC4, TMEFF2, SIVA1, CDH5, TRAF4, PIN1, NOX4, CSNK2A1, DANCR, FOS, TNFRSF12A, PELI3,
S100A8, NQO1, CREB1, TGM2, RASSF1, RBM38, CNKSR1, CCNT1, F3, PRKAA1, SND1, SPON2, EGFR, ABCC5, UBE3A, JAK2, MAP3K5, IGF1R, NTRK1, RLN1, NCOA1, MDM2, CDKN1A, STAT3, TGFBR1,
ITGB1, TNNI3, JARID2, SIAH1, IRS1, MMP2, ABL1, FOXP3, EBF2, CNR1, TBP, PML, SUZ12, AKT1, CMA1, INS, MMP9, CDK5RAP3, RAB11B, CHRM3, TNFRSF25, HLX, EPAS1, LITAF, TYMS,
SIAH2, FHL2, HRG, HMGB1, APOA5, NUMA1, DACH1, NAMPT, PMAIP1, RHOC, BCL10, ITGB5, CHEK1, XAF1, TIPIN, GJA1, TGFB1, SERPINF2, GAPDH, CCN1, TERT, ILK, PHB1, CTCFL, MDC1,
HMGA1, EFNA2, ALOX15, GRIA3, CCAR1, NOS1, RIPK1, PRDM1, SRF, MED29, CDK4, HES1, P2RY14, RHOA, NFYA, IL7, ATAD2, RNF8, ARHGAP24, PIK3CA, TNFSF4, EPX, VASP, GPS2, HTT,
CLSPN, SPDEF, ADRB2, TEX14, BACH2, IDO1, RAD18, CRK, HRAS, ALOX5, SYK, ASNS, FOXM1, BDNF, ABCB1, GPER1, CHEK2, BMP2, RSL1D1, IL15, CCM2, NUTF2, MED13L, TIMP3, KLF4,
CASP8, GREM1, MIR126, MED9, SHH, ZBTB16, NBN, VEGFA, WNT1, NUCLEOLIN, RRM2, STING1, P2RY12, RB1, ELAVL1, GALNT14, KITLG, KPNA2, TLR4, GDF2, PTK2, AR, SMAD1, MANF, F2RL3,
FSTL1, ARF6, RUNX1T1, NOTCH3, GATA1, DPP3, OXT, CIB1, PLA2G4A, MMP7, IL6R, ERG, KAT2A, HHIP, IL13, DMBT1, PRKD1, PLAUR, RNF168, LEF1, SPP1, FOSL2, DHCR24, CD63, MIR675,
FABP4, EZH2, MEIS1, LPAR1, FIP1L1, UPK3A, HSP90AA1, CXCL5, CIP2A, MAP2K3, FBXO32, ALDH2, NEIL1, DUSP4, TPT1, PEG3, UBR5, RNF13, DPYSL2, IGFBP4, HSPB8, P2RX3, NPY, CLIC4, CD9,
RET, SAA1, YAP1, SLC39A6, CDKN2A, ARHGAP1, CAMP, BAG4, SIRT1, TAF9, PTEN, CHUK, NUAK2, IL18, CD47, SP1, CD99, ATF5, NR5A1, TAB2, ADCYAP1, AGER, NOS2, MYCN, LARS1,
CDH11, FOXF1, TAL1, POLR2A, BMP6, MIF, MLXIPL, ANGPT4, BHLHE40, CLU, SNAI1, KDM6A, PHB2, LY96, LARP6, TKT, LYN, PAX3, NR1I2, CALB2, BNIP2, BSG, IGHE, F2RL1, AKR1B1,
IFIT1, SRC, YY1, MUC4, TSPAN1, GPX1, SCO2, NRP1, TNFSF9, OSM, IRF1, CX3CL1, CCR2, HTR2A, HSPA5, RASL10B, GATA3, NCAM1, DUSP6, STIM1, HSPA4, UNG, SPI1, DAPK1, BMF,
MICAL1, IGF1, INHBA, MED23, ATM, GLI2, HSPB1, KLF5, ADH1B, MARK2, LHCGR, MAP2K1, GHRL, FOXO1, EIF4EBP1, MIR27A, PPARG, PTX3, GTF2B, NR4A2, LGALS7, GLI1, CNP, MAPK8, IL1RN,
ARAF, ACD, ATF6, MCL1, NCOR2, OLR1, SFTPA1, MAP3K7, IL1B, NRG1, FGF2, ABRAXAS1, CCL21, MIR486-1, CREBBP, IL21, PKD2, LILRA2, BMP4, TPX2, ARTN, IFNG, PRKCZ, RRAD, CA9,
FUS, ITGAV, SRR, ORAI2, TNFSF10, TNFSF11, HTOR, PTGS2, CDC42, MMP11, SCARB1, IL22, NES, IRF5, H19, LRG1, HK2, SAT1, CP, CAPG, FANCC, RNF14, MAPK1, TERC, SNTA1,
LPAR3, CUX1, STK4, ESYT1, ALDH1A1, MAPT, PAK2, PTGER2, DOCK1, FABP7, DUSP1, PDGFRB, PARP1, PKM, CCK, TIMP1, COL1A1, NOS3, MUC5AC, PYCARD, ARHGEF7, LGMN, NOTCH1, CRADD, CXCL11,
PTN, S100A4, HES5, NFKB1, PDPK1, IL17A, SSTR2, MPO, ZBTB7A, YES1, DEFB103B, PIK3CG, IRF3, ADM, AHR, RETN, TNFRSF1B, ESR2, TP53, HDAC2, ROCK1, EDNRA, CD36, EZR, TRPV1,
CCL2, MECP2, MED8, MIR202, LGALS3, TRAF2, MMP13, LGALS1, CHD1, AREG, UTS2, DPP4, RBBP8, MED25, PDGFRA, PEG10, IGFBP6, TNFSF12, DNMT1, LARP7, FTO, CEBPB, CSF1R, MAPK14, SOX9,
CCL20, CTNND1, ESR1, CDC25A, GNAQ, NFKB2, THBS1, TRIB1, ATR, ENPP1, IL27, SCT, RAD51, CEP290, PDS5B, TPSAB1, BID, MIR103A2, CGB3, CDK6, ANGPTL2, GZMB, COMT, EGR1, ACSL4,
SVIL, LRP1, PLCG1, BCL2, HP, UCA1, LDHA, KDR, SEMA3F, HIF1A, BECN1, EXO1, MED1, XIAP, STK11, NANOG, RPA1, PLAU, MTOR, MUC5B, EIF2AK4, MMP14, PTK2B, IGFBP5, BMP7,
APLN, ZEB1, CDK8, STX1A, MITF, HOXA10, APLNR, TTR, TPO, ATF3, BCL2L1, FAS, LEP, PDGFC, PRKCD, FOXA1, MIR146B, IGFBP3, RPS6KA1, KIDINS220, TFCP2, ADIPOQ, HLA-E, REG1A, TOPBP1,
MIR182, PTPRZ1, GTF2F1, IP6K2, DNMT3B, CDH6, AZU1, NTRK2, CXCL12, GRM1, NLRP3, CRP, BBC3, PTH, THBD, MAPK3, CCND1, FLI1, CTNNB1, MET, GLS2, E2F1, PRKCQ, DGKZ, TIMELESS,
PDCD10, CDK5, FASLG, TNFRSF8, ATG12, GADD45A, NR3C1, ANGPT2, RPS6KB1, RPS6KA6, RAC1, CSF2, S100A1, TLR2, IL15RA, CASP9, KHK, TEK, TRAF6, GLO1, SCRIB
